microRNA set: NAA30
Species: Homo sapiens
Database: miEAA, NPInter mature

microRNAs (82):
hsa-miR-106a-3p, hsa-miR-106b-3p, hsa-miR-1245a, hsa-miR-129-1-3p, hsa-miR-129-2-3p, hsa-miR-1304-5p, hsa-miR-130a-3p, hsa-miR-130b-3p, hsa-miR-1323, hsa-miR-136-3p, hsa-miR-138-1-3p, hsa-miR-148a-3p, hsa-miR-148b-3p, hsa-miR-152-3p, hsa-miR-15b-5p, hsa-miR-17-3p, hsa-miR-183-3p, hsa-miR-205-3p, hsa-miR-20a-3p, hsa-miR-20b-3p, hsa-miR-21-3p, hsa-miR-2113, hsa-miR-219a-2-3p, hsa-miR-22-3p, hsa-miR-223-3p,
hsa-miR-26a-1-3p, hsa-miR-26a-2-3p, hsa-miR-26b-3p, hsa-miR-301a-3p, hsa-miR-301b-3p, hsa-miR-302f, hsa-miR-3065-3p, hsa-miR-3148, hsa-miR-3163, hsa-miR-320a-3p, hsa-miR-320b, hsa-miR-320c, hsa-miR-320d, hsa-miR-328-3p, hsa-miR-330-3p, hsa-miR-335-3p, hsa-miR-33a-3p, hsa-miR-33b-3p, hsa-miR-373-3p, hsa-miR-4277, hsa-miR-448, hsa-miR-452-3p, hsa-miR-454-3p, hsa-miR-518a-3p, hsa-miR-519a-3p,
hsa-miR-519b-3p, hsa-miR-519c-3p, hsa-miR-519d-3p, hsa-miR-520g-3p, hsa-miR-520h, hsa-miR-526b-3p, hsa-miR-527, hsa-miR-548a-5p, hsa-miR-548b-3p, hsa-miR-548c-3p, hsa-miR-548d-3p, hsa-miR-548h-5p, hsa-miR-548i, hsa-miR-548j-5p, hsa-miR-548n, hsa-miR-548o-3p, hsa-miR-548t-5p, hsa-miR-548w, hsa-miR-551b-3p, hsa-miR-558, hsa-miR-559, hsa-miR-573, hsa-miR-590-3p, hsa-miR-599, hsa-miR-603,
hsa-miR-614, hsa-miR-616-3p, hsa-miR-630, hsa-miR-7-1-3p, hsa-miR-7-2-3p, hsa-miR-888-3p, hsa-miR-93-3p
